# copper ion transport

Organism: Dictyostelium discoideum
Source: Gene Ontology annotations
Aspect: biological process
Evidence codes: ISS sequence or structural similarity

The directed movement of copper (Cu) ions into, out of or within a cell, or between cells, by means of some agent such as a transporter or pore.

Genes annotated directly (1):
- atox1 (copper transport protein): acts upstream of or within, ISS

Further genes annotated to more specific terms (8):
atp7a, DDB_G0269590, DDB_G0270186, DDB_G0273235, DDB_G0273675, DDB_G0285545, DDB_G0287959, p80

Identifier: GO:0006825
Parent terms: is a transition metal ion transport
Child terms with annotated genes: copper ion import (3); copper ion transmembrane transport (8)
